positive regulation of platelet formation
Canis lupus familiaris, Gene Ontology annotations

Any process that activates or increases the frequency, rate or extent of platelet formation.

Identifier: GO:1905221
Synonyms: positive regulation of platelet extrusion; up regulation of platelet extrusion; up regulation of platelet formation; up-regulation of platelet extrusion; up-regulation of platelet formation; upregulation of platelet extrusion
Parent terms: is a positive regulation of cell morphogenesis; is a positive regulation of myeloid cell differentiation; is a regulation of platelet formation
Regulates: positively regulates platelet formation
Aspect: biological process
Evidence codes: ISS sequence or structural similarity

Genes annotated directly (1):
- PRKDC (protein kinase, DNA-activated, catalytic subunit): involved in, ISS
